Compound: Hydroxy-α-sanshool
Species: Homo sapiens
Database: Probes & Drugs

Targets (4):
- CNR2 (cannabinoid receptor 2): cellular pActivity 7.23
- TRPV1 (transient receptor potential cation channel subfamily V member 1): biochemical pActivity 5.96
- TRPA1 (transient receptor potential cation channel subfamily A member 1): biochemical pActivity 5.18
- CNR1 (cannabinoid receptor 1): cellular pActivity 5.13
